Disease: familial lipase maturation factor 1 deficiency
Species: Xenopus tropicalis
Database: Alliance of Genome Resources disease annotations
Description: A familial chylomicronemia syndrome characterized by hypertriglyceridemia, chylomicronemia, and decreased lipase activity that has material basis in homozygous mutation in the LMF1 gene on chromosome 16p13.3.
Identifier: DOID:0111422
Synonyms: combined lipase deficiency; familial LMF1 deficiency; lipoprotein lipase deficiency with hepatic triglyceride lipase deficiency; LMF1-related condition; LMF1-RELATED DISORDERS; Lpl And Hl Deficiency
Parent terms: is a autosomal recessive disease; is a familial chylomicronemia syndrome
Evidence codes: IEA electronic annotation

Associated genes (1):
- lmf1 (lipase maturation factor 1): implicated via orthology, IEA based on LMF1 (Hsa)
